Organism: Schizosaccharomyces pombe
Source: Gene Ontology annotations
Aspect: cellular component
Evidence codes: IDA direct assay

Genes annotated directly (3):
- abp1 (cofilin/tropomyosin family protein abp1): is active in, IDA PMID:26124291
- acp2 (F-actin-capping protein beta subunit acp2): is active in, IDA PMID:26124291
- fim1 (fimbrin): is active in, IDA PMID:26124291

GO term: actin body
An amorphous cytoskeletal structure consisting of aggregated actin filaments and associated proteins (including fibrin and capping protein) in which there is little or no actin filament turnover. In yeast (S. pombe and S. cerevisiae) these are found only in quiescent cells and are thought to serve as a reserve store of actin.
Identifier: GO:0099079
Parent terms: is a cellular anatomical structure; part of actin cytoskeleton
